PMC8528285-pbio.3001085.s010.xlsx-Fig S7D-GENE LIST UPLOADED TO ENRICHR MAX KO TESTES DE NOVO 53 GENES MAX
Homo sapiens, Enrichr library Rummagene transcription factors

Study: PMC8528285
Set type: gene sets mined from supplementary tables of open-access papers
Resource: https://rummagene.com/

Genes (46):
- SP110 (SP110 nuclear body protein)
- SENP1 (SUMO specific peptidase 1)
- SDK2 (sidekick cell adhesion molecule 2)
- STK3 (serine/threonine kinase 3)
- GALNT13 (polypeptide N-acetylgalactosaminyltransferase 13)
- CADPS2 (calcium dependent secretion activator 2)
- RBM25 (RNA binding motif protein 25)
- ARHGAP21 (Rho GTPase activating protein 21)
- PATE2 (prostate and testis expressed 2)
- GABPB1 (GA binding protein transcription factor subunit beta 1)
- SP100 (SP100 nuclear body protein)
- LRRK1 (leucine rich repeat kinase 1)
- CDH18 (cadherin 18)
- ACADL (acyl-CoA dehydrogenase long chain)
- PTPRD (protein tyrosine phosphatase receptor type D)
- ROBO2 (roundabout guidance receptor 2)
- NSUN4 (NOP2/Sun RNA methyltransferase 4)
- NTN4 (netrin 4)
- TTC17 (tetratricopeptide repeat domain 17)
- HHAT (hedgehog acyltransferase)
- GRID2 (glutamate ionotropic receptor delta type subunit 2)
- KCTD16 (potassium channel tetramerization domain containing 16)
- NAV3 (neuron navigator 3)
- SP140L (SP140 like nuclear body protein)
- PDE4D (phosphodiesterase 4D)
- CNTN4 (contactin 4)
- NDST3 (N-deacetylase and N-sulfotransferase 3)
- CCL28 (C-C motif chemokine ligand 28)
- CHL1 (cell adhesion molecule L1 like)
- ATP8A1 (ATPase phospholipid transporting 8A1)
- MYRFL (myelin regulatory factor like)
- FGF14 (fibroblast growth factor 14)
- PLCB1 (phospholipase C beta 1)
- CDH11 (cadherin 11)
- NRXN1 (neurexin 1)
- SP140 (SP140 nuclear body protein)
- LINGO2 (leucine rich repeat and Ig domain containing 2)
- LPIN1 (lipin 1)
- CTNNA3 (catenin alpha 3)
- PRUNE2 (prune homolog 2 with BCH domain)
- PRKCA (protein kinase C alpha)
- CNTN5 (contactin 5)
- CDH12 (cadherin 12)
- LAMA2 (laminin subunit alpha 2)
- GRM7 (glutamate metabotropic receptor 7)
- DCLRE1C (DNA cross-link repair 1C)
